G22140GZ
Homo sapiens, Enrichr library GlyGen Glycosylated Proteins 2022

Set type: proteins carrying a glycan
Resource: https://www.glygen.org/

Genes (40):
ACE2, AFM, AHSG, APOB, APOD, APOH, BTN1A1, CD14, CD40LG, CFH, CFI, CLU, CP, CSN1S1, F11, F2, HP, HPX, IL2, ITIH2, ITIH4, JCHAIN, KLK3, KNG1, LGALS3BP,
LRG1, LTF, ORM1, PIGR, PTGDS, SERPINA1, SERPINA7, SERPINC1, SERPING1, SIGLEC5, SIGLEC7, TF, THBS1, TNFRSF11B, VTN
